Holliday junction helicase complex
Pseudomonas aeruginosa PAO1, Gene Ontology annotations

A DNA helicase complex found at Holliday junctions where the helicase activity is involved in the migration of the junction branch point. The best-characterized example is the E. coli RuvAB complex, in which a hexamer of RuvB subunits possesses helicase activity that is modulated by association with RuvA.

Identifier: GO:0009379
Parent terms: is a DNA helicase complex
Aspect: cellular component
Evidence codes: IBA biological aspect of ancestor; IEA electronic annotation

Genes annotated directly (2):
- ruvA (Holliday junction ATP-dependent DNA helicase RuvA): part of, IEA
- ruvB (Holliday junction ATP-dependent DNA helicase RuvB): part of, IBA
